Organism: Homo sapiens
Source: miEAA, miRPathDB GO Biological process mature

microRNAs (2):
hsa-miR-203a-3p, hsa-miR-101-3p

microRNA set: cellular response to nitrosative stress
